# vacuolar proton-transporting V-type ATPase, V0 domain

Organism: Danio rerio
Source: Gene Ontology annotations
Aspect: cellular component
Evidence codes: IBA biological aspect of ancestor; IEA electronic annotation

The V0 domain of a proton-transporting V-type ATPase found in the vacuolar membrane.

Genes annotated directly (2):
- rnaseka (ribonuclease, RNase K a): part of, IBA
- rnasekb (ribonuclease, RNase K b): part of, IBA

Genes annotated directly: part of, IEA (5):
atp6v0a1b, atp6v0a1a, tcirg1a, atp6v0a2a, si:ch73-173p19.2

Identifier: GO:0000220
Synonyms: vacuolar hydrogen ion-transporting ATPase V0 domain
Parent terms: is a proton-transporting V-type ATPase, V0 domain; part of vacuolar proton-transporting V-type ATPase complex
